hsa-let-7b-5p
Homo sapiens, ENCORI (starBase), predicted sites supported by Argonaute CLIP-seq

Targets (1850):
CLOCK PRR13 CSNK2A1 C2orf68 NCLN GOLPH3 SLC22A23 MTMR2 PBRM1 TMPPE ADRB1 CERS2 LARP4B HOXC10 ARHGEF39 MAFG FAM43A TTYH3 TUBGCP3 AREL1 CTPS1 GPATCH8 CBL ASCC3 DZIP1
RASGRP1 COL4A1 SLC48A1 TP53INP2 C11orf86 DDOST TFRC SPINDOC UQCC2 POLD3 ATP5MJ STAT2 PDHB ITGAV GPX7 RNF44 ADAMTS5 PGRMC1 MIER2 RNF213 RNF139 RPL23A TMEM121B CRY2 KPNA4
PRLR MINK1 FGD6 TRAPPC1 SMIM12 GSE1 MLLT11 TMED10 LEPROTL1 UGGT1 ATP2B3 PDCD11 CPA4 KIFC2 NUMBL MATR3 DST DUS4L-BCAP29 TGM2 RFFL CERK CTSL RPS6KA3 TMEM65 LIMD2
SESN3 PPP1R2 POU2F1 SMARCAD1 LYPD3 HOMER1 HOXA10 ZFP36L1 OSBPL3 COL15A1 MLYCD RTTN ARPP19 NDFIP2 RAD9A PCNX1 PCGF3 AUP1 UBOX5 KLF9 NHLRC3 PEX11B BLOC1S4 GPAT3 OXA1L
TRIM5 GYS1 RNF114 STK24 ARHGAP12 MYORG PHTF2 PLA2G3 RUNX1T1 DNMT3A PYGO2 IGDCC4 DAB1 GHR C19orf47 CBR4 PTCHD1 CPEB4 CHST3 ABCC10 API5 B4GAT1 PFKFB3 HMGCS1 TNRC6A
CD200R1 LRRC10 SPPL2B SLC12A9 CADM2 NAA20 CDCP1 PLXNA1 MNT MED13L SLC20A1 RELL1 HIF1AN ABCG2 SLC16A9 ARID3B ZFHX2 MYCL FAM3C ST7 SOCS7 PNKD AGO3 SMIM13 CLDN1
TNFSF10 CEP164 PM20D2 AC104581.2 SFMBT1 KCNC4 TP53 PPARGC1B POLR2D ADAMTS4 AP3S2 FAM219A LRRC41 GRIN3A MSN SPATA2 ADAM11 WAPL ADD2 CEP55 CLCN6 PDLIM7 PI4K2B INPP5A SLC25A32
PGAP6 PIEZO2 PABIR2 BRCC3 LCOR SLC5A6 RPS6KB2 NECTIN2 ATP7B ACAD9 PPIL2 PLEKHM2 PHC3 LRFN4 CD276 PARP9 ZNF264 KIAA1549L ZNF543 SUSD6 ANGPTL2 ZBTB10 YAP1 ZSWIM4 TGFBR3
SUDS3 LIN28B FRS2 SARM1 MTCH1 MAPK1 WDR73 TLCD3A ACVR1B GREB1L NUP214 PPP3CA AIDA IFNLR1 SALL1 CCNY WIPI1 PARD6B CENPK PAQR3 IMPDH1 ERCC6 SEPTIN8 MOCS3 PDE4A
MFSD12 PLSCR3 APC THEM6 ATP5MC2 COLGALT1 OPA3 RBMS2 POLR3D SLC30A1 DORIP1 TMED4 HELLS SLC30A7 KAT6A PRRX1 FIGN ADIPOR2 CNIH1 TSC22D3 ENTPD7 CDCA8 MED24 PARD6G LIFR
H2AZ2 VPS26A ABHD18 PNN GRPEL2 IKZF2 SLC27A3 MON2 TOR1AIP2 ZNF507 HSPB7 USP10 IQGAP3 ERRFI1 CD59 MTFR1 KLHDC3 ICMT ACVR2B SLC35A2 LPGAT1 SLC66A1 ACAP3 RPUSD2 ZBTB7B
PRKCE ZEB2 PRPF38B GYG2 IFI44L AC244197.3 ZNF202 SMARCC1 ZNF609 HABP4 MTTP RDH10 SENP5 ADGRL4 POLE3 CD74 RNF13 RNF38 KCNJ11 GFPT1 PCNA CNOT8 TMEM255A MARK3 AC068580.4
ENTREP3 ATXN7L3B ZBTB6 MAPK8IP1 GPR107 SLCO1A2 ISCA2 BCL9 ITGB8 CD44 PPP3R1 AMOT STAT3 GOLGA7 PSENEN FAM222B SARAF SORT1 SUB1 SLAMF6 EOGT SAMTOR TOMM20 ASPNAT UNC13C
BRF2 PTGS2 ZNF354B PSMB2 ALDOC DNAJC1 RDX ZNF280B ANKRA2 COL4A6 DIABLO SLC30A6 RHOBTB3 PDE4DIP PTAR1 XYLT2 FZD4 SLC2A3 PSD3 CACFD1 SRD5A1 USP12 NR4A1 MIB1 MSH6
ZNF275 KCMF1 HMGXB4 FOXP2 WDR41 ZZZ3 MTF2 MTMR4 HMGA1 SNX30 AIFM1 DNAJB9 MIER3 XRN1 KCTD2 HNRNPC EIF4EBP2 ACVR1C ATF3 ABCC2 AGL HDLBP MARCKSL1 CHAC2 ZNF70
GOPC ANKS1A EHF PNPLA3 KCNJ10 TENT2 MLLT10 XIAP NAPEPLD AP1S1 GPR157 MED28 SHTN1 LETM1 TMEM135 ELF4 CHD9 PRR22 GMNN PABPC3 RBFOX2 CRTC3 RSKR RORC TLN1
NQO1 TMC7 XKR7 RAB25 GTPBP2 IDS CDK16 TUSC2 SPATA13 SPRYD4 ZNF618 RRP1B RAB40C OXCT1 NAT14 WDR48 KMT2D SLC37A4 UTP25 RICTOR MRPS6 STARD3NL MBTPS2 INO80B-WBP1 GPR137B
NTN4 EYA3 STARD4 ARL4D ANP32E FLRT2 ETV3 MORC3 CYP2U1 CYTH3 STING1 SLX1A PDZD8 UBE2R2 SNX25 DDX3X METTL16 LNX1 CXCL8 COL6A3 PPP1R16B TMEM165 DCPH1 ZFHX4 AC068946.2
FNDC3B ITGB3 PSKH1 FUT8 PCYOX1 PRTG SMAP1 WDR6 TMX3 NME4 ARHGEF12 SYT7 PCDH20 SENP2 AC004687.2 OSMR USP9X A1CF AASDHPPT PLXND1 TTC17 USO1 KPNA1 CAP2 TRAPPC10
STX3 KLHL36 WDR37 REPIN1 SLC10A7 FKBP10 ATP6V1C1 SYNJ2BP GRHL2 ONECUT2 TP53INP1 HOXA9 RPP14 SLC25A23 MFNG HEG1 FAM78A ASIC1 GRB10 CNTNAP1 TMEM167A NPHP3 CRK BMPR1A FASTK
MOB4 SLK SLC1A4 SLC12A5 UBE2D3 ABHD2 MYCN DYRK2 ATP8A2 STK26 STK4 AGO1 FAM219B UBXN2B ADAMTS1 TAF9B RB1CC1 DCAF16 ASH1L KBTBD6 SBNO1 DCUN1D2 MAP4K4 DMD DOT1L
MEX3D DPY19L4 ATP6V1B2 DNTTIP2 YWHAE RMI2 DOCK4 TRAF6 PRNP SMYD4 MARS2 LAMA1 CDK8 PKN2 NPTX1 LRRFIP1 FUS FGFRL1 MFSD8 UFM1 CEP120 AEN PAPSS2 MMS22L SLC25A24
KCTD21 NRARP GDAP1 KIAA0930 THEM4 CNOT11 GLB1 PITPNM3 INSR VGLL3 ITGA1 PDCD4 DNAJC5 PREX1 METTL9 SCYL3 CECR2 DKK3 REL TRIM9 CCSAP MGA EPHA4 HIC2 GALC
CHIC1 UBE2B PDGFB ARHGAP33 DIMT1 TCEAL4 CLINT1 PPP4C MRTFB EEF2K HOXB4 ABCA3 HYOU1 JAM3 MIOS MGLL MTMR14 LDB3 KIF2A AC048338.2 TUBB4A UST ZNF24 AC069544.1 LGR4
ZBTB5 NEDD4 GEMIN7 SLC38A1 KLHL2 CALD1 PGS1 GPR63 DRAM1 PAK1 BCAP29 GPR137 C3orf38 GNPTAB PTPRU CIAO1 NME6 POM121 MCFD2 ST13 CANT1 BRAF ARRDC4 BEGAIN KATNAL1
CLASP1 GPN1 SSH1 FOXRED1 FANCC TOB2 MDM4 CSRNP3 DPH1 FERRY3 LZTS3 USP21 ASAP1 SIX4 SEZ6L MKLN1 MARS1 AL160269.1 GIT2 LIMD1 LIPH ZNF792 TRANK1 DNAJB11 RIF1
PROSER3 TRPM4 DET1 SMG1 ABL2 ZNF566 NLK PKD1 TDP1 LY6K GPAT4 SPOPL SLC11A2 DAZAP2 YEATS2 BRMS1L ADM CDIN1 ZNF652 NCOA3 SLC30A4 WDFY3 DUSP1 GXYLT1 GRB2
ZSWIM6 ACTA1 FBXO32 TNFSF9 RNMT ZCCHC3 APC2 SESTD1 ATP6V1D TECPR2 PARP14 CPOX TSC1 DNMBP INO80D MBD6 VCL TMPRSS2 CAPN15 ANO6 BLOC1S1 COL3A1 MACF1 VOPP1 YY1
RAB3IP UBFD1 SRGN WNT9A ECHDC1 C18orf21 AURKB PCTP NT5C3B PUS7L EDA ANKRD49 ATP2A2 RETREG3 TSPAN3 LRRC17 IGF2 PTBP2 SLC37A3 GLO1 FADS3 SUCLG2 NRP2 ATOSA YIPF3
MAP3K3 BPNT2 ZNF257 SPRYD7 ERGIC1 IP6K2 SOCS4 SURF4 LRP12 AC004080.3 DPAGT1 PPIL4 PALD1 BBX QARS1 LRIG3 RIOK3 FAM217B AGO4 CRKL GAN PRSS22 AC048338.1 COL5A2 NECTIN3
SOAT1 AL592490.1 LTAP1 TAF5 TEX261 EIF1AX AC113554.1 CARM1 TMEM41A MTFR1L BTBD3 PLD3 TAOK1 HEATR3 PPTC7 FEN1 BLTP1 NKAPD1 HOXB5 PATL1 MYO19 LRCH4 SIMC1 MAPK11 BACE2
CCND2 NID2 UFL1 MLXIP FKBP3 GRAMD1B RASSF8 MAPK6 ULK3 TRIM65 RALB FNIP1 SOWAHA RAB22A ABT1 FAM135A E2F6 TMEM138 WBP1 ALG3 PHLPP2 UNC5A NRTN BTN2A1 CRTAP
PEG10 UBE2O NAA15 MGAT4A CLIC4 PDE2A AHCYL2 RBM23 CYP2R1 CLUH ZBTB21 WBP2 LINGO1 ATP2B4 YTHDF3 PDLIM5 CHRND FNTB TGOLN2 ZNF207 PIGU TNKS STEAP3 SPTBN1 HIC1
LIMK2 UNG LSM11 ONECUT3 ENDOD1 COQ7 PPP1R15B LRIG2 FOS CALCOCO2 MDFI CREBRF CERCAM CD80 VEZT ATP2B1 RTCA BRWD1 IDH2 CEBPD SEC14L5 CCL7 CELF1 SPIN1 MTUS1
HOXB13 ATXN7 HAND2 STYX GBP1 TRIM13 TSC22D2 HOOK1 CAT TFAP2A ATP6V1G1 TTL MAN2A1 TRAM2 SLC2A12 ARPIN-AP3S2 PDIA3 CPEB2 BCAM RBM19 SLMAP PARM1 APPBP2 ATG9A TNFAIP3
ZNF697 PLPP6 BCCIP DDX19B PTCH1 KIF21B NSD3 CEP85L PXDN NPEPL1 ZDHHC16 SMAD6 SLC25A12 AC022400.5 WDR47 CEMIP2 TXLNA ATG10 PCYOX1L PLEKHA8 VASH2 CDK6 CBX5 SP1 PIK3IP1
SETX ZBTB24 ZNF200 AL136295.4 OLR1 GOLT1B C19orf53 TMEM267 DIP2A MXD1 CGN CFL2 SUOX FBXO45 CBARP ZNF451 DLC1 ZBTB16 ACER2 NUP160 CALM2 VAV3 HAND1 NT5DC3 VPS33A
ANO7 EDEM3 CHUK CCT2 NRAS DPH3 ARHGEF7 KRAS NEDD4L USP24 ABRAXAS2 MGME1 ADAMTS19 TADA2B ZKSCAN8 CMAS CALU TCF4 STAU1 AC012184.2 CHRAC1 DICER1 ADGRG6 INTS2 SRCAP
SCN2B ATXN7L3 RTL10 BTF3L4 KCTD15 EIF4EBP1 GALNT10 PMF1 EFCAB14 KLHL9 ST3GAL4 RAB11FIP4 ALG8 GDAP2 CCDC71L NR6A1 CDV3 EXOC5 MAPRE1 TXLNG TTLL4 TAB3 LBR SNX27 VAMP3
CCL22 GNB4 IL6R NEO1 SLC41A2 SZRD1 AC004805.1 VSIG10 LYVE1 SKIL GGA3 COL1A1 CDKN1A LTN1 DDX17 SALL4 STX6 FAM234B ARL5B RRAGD ZNF462 UBR3 POLR3A UBXN8 CCR7
RANBP2 PLEKHG6 COL1A2 DDI2 HOXB7 MFAP3L DYRK1A TARBP2 CLCN5 CHTOP PRR5-ARHGAP8 SLC60A2 RAPGEF5 DNAJB14 BCL2L2 ETNK1 NSD1 POFUT4 BUD23 NMNAT2 PARS2 BZW2 SMARCD1 ARL5A SPON2
SCN8A NUP155 SMUG1 SOWAHC MBD2 RAB28 ADAM15 LATS2 PHB2 ERP29 RAMAC EIF3J PSME3 SIK1 EIF4G2 DERL2 ILRUN ELAVL3 SNAP23 HOXA1 ZC3HAV1 RND3 BMP5 ZFP37 ATL2
SHISA5 NDST2 ARHGAP18 CLCN7 PHYHIP PGAP4 SLC35D2 ATXN1L CDC42EP3 SELENOT MUC1 DDN PLXNC1 PIGN ACP3 ZBTB39 IRAK2 ANKRD52 ZNF587 ADGRG1 TTLL11 GMPPA PIAS4 PDE4B SLC41A1
KCNC1 ZNF10 PTPRD RNF217 KREMEN1 IGF1R GLUL ZNRF3 EMB SRP68 EHBP1 FIGNL2 SCD ESPL1 MZT2B C8orf58 ABHD14B MARCHF7 FBXO22 PGAP3 PACS1 IRGQ NEK4 NEMP1 MMD
RBSN ZC3H6 KLHL24 P4HA2 COL24A1 GPRIN3 E2F2 MANEAL ZNF28 JUNB SNX1 COPB1 CTSA WIPI2 RPIA EFHD2 INPP5B NEK7 PLEKHG4 MMP16 FOXP1 SLC60A1 IRF4 SUGT1 PHACTR2
MEAK7 MAN2A2 MIEF1 XPOT ZCCHC10 SLC6A1 PHLDB2 DUSP16 MED6 THRA ZNF254 SHC1 OGG1 FOXP4 SLC39A10 SYT1 TNFRSF1B RNF122 ESRP2 ATOSB MYH10 MOGS DNAAF9 ZFP36 PRPF39
LMNB1 MACIR RANBP17 BZW1 RIMOC1 GEMIN5 PAK6 BIN3 THBS1 FBXL12 SFSWAP G3BP1 ARCN1 ABCC5 ATPAF1 H2AC15 PBX3 C6orf141 ZBTB37 ABHD17C BACH1 IMPACT NDUFS1 PLCXD1 PDLIM4
MED1 DUSP9 SAMD12 SLCO4A1 REEP4 GANAB B3GNT5 MED8 LNPEP TIMM10B HNRNPF ZNF655 PAPPA REEP3 CDC25B ERGIC2 RFWD3 TFPI HMGCR MMGT1 EIF2S3 TMTC3 BSDC1 DOP1A LAMC1
PGAP2 FZD3 PPP2R2A XKR8 TIMM17B PPAT STX17 SSX2IP LOXL3 DSEL ZYX SUPT4H1 RNF170 WIPF2 SERINC1 RIPK2 LRRC3 FBXW2 RASL10B DCAF15 CKM ADA VPS37B GDF6 PRDX6
ANKRD46 SLC4A7 PHACTR4 AIMP1 MLEC RALGAPB RGS16 C6orf120 BCL9L DUSP2 PRKAA2 RAB40B PGM3 E2F5 LAMP2 TRIB1 AC132217.2 NOL4L CNTRL SPRING1 HOXD1 PVR RNFT1 USP38 IPO9
CDH1 NAB1 GJC1 NRCAM TOLLIP ZNF516 BRWD3 CTDSPL2 ADRB2 RPL22L1 ZNF623 POLL TMEM256-PLSCR3 STOX2 MSI2 MEST SESN2 CSNK1E DENND5B CD46 DNAJB1 CNOT4 NCOR2 ZNF740 PCBP4
TOM1L2 EFNB3 AKNA BTG2 TM7SF2 TMEM41B HS2ST1 DCBLD2 ERH IGDCC3 SLC31A1 BRCA2 ROCK1 SREK1IP1 RBM12B ITGA2 ZYG11B OCRL AC012213.5 FRAT2 MAP3K4 CDC23 ADM2 CCDC25 SYNCRIP
BIRC3 TP53I11 RGMA ULK2 IQCB1 EEA1 ZNF17 AKT2 LYN AMMECR1L SOX13 CCNJ PRKAR2A PURB IFT80 NOC3L IGSF3 CCNF ZNF197 USP44 SREK1 CCND1 PALM2AKAP2 PXMP4 TOPBP1
AL121758.1 KLHL15 SFT2D3 DOK3 ZNF473 SERPINB9 LEPROT RRN3 ARPP21 L2HGDH MTNAP1 SFXN2 MEF2D PDSS1 FAS CA2 PUDP SLC35F5 ZFYVE16 ARIH1 MPST CPSF1 BLOC1S6 TSKU GAS7
TBX5 DSP SLC45A4 TIA1 CEP290 CEP57 USP47 SLC31A2 CHD4 CNOT6 SUCO MAP3K21 TMED5 SUV39H1 CTPS2 DEF8 LRRC20 HTD2 HRC RBPMS IGF2BP2 LRRC1 POLE SDC3 SORBS1
SLC16A4 TMPO AMD1 SECISBP2L SMIM8 LDLR CBX2 KPNA5 RPH3A PBX1 DOCK1 IGF2BP1 SMOC1 RAB3GAP2 UBAP2L NCAM2 ANKRD13C SNX16 PRDM1 YAF2 SUV39H2 LNPK WASL TLR4 HYCC1
MPDZ FOXN3 CRAMP1 SEC24C PRDM2 EIF1AD TPP1 GLYR1 WNT2B IFITM10 GFOD1 BEND4 VPS25 AAGAB ABCA2 MEIS2 NFAT5 NKIRAS2 RBM38 PLCB2 TBC1D12 ZFYVE26 RNF7 CPEB3 UBE2G2
XPNPEP1 TCEAL8 ZNF585A ZNF704 ZSCAN9 ASAP2 PSME4 HMGA2 EIF5B HELZ SH3TC1 SNRNP200 SLC52A3 SUPT5H INO80 PORCN PAFAH2 OVCA2 ACVR2A RAB39A LIPT2 HECTD4 ALDH1L2 CTNS GALNT2
ZNF526 TRIM37 C19orf12 TRIM32 GNG5 ZNF518A PTCHD4 LMBR1L KLK6 TET3 FKTN FGFR1 RBMS1 PRKAB2 RB1 KIAA0319L PCNP ZNF620 POLQ EGLN3 YIPF5 DUSP7 STX16-NPEPL1 PKN3 SNX10
RAB8B ISLR NAA40 ZNF276 RHPN2 TRABD AURKA ZNF689 MOSMO GLS ANKFY1 SDE2 S100PBP SH3BGRL2 ACE TADA1 CNP CDC25A SLCO5A1 PRRC2C LONRF2 SASS6 ATF7IP CMTM6 RFX7
ARID3A ADARB1 PIKFYVE FLNA PMP22 RRM2 EPC1 CREM CCSER1 LRRC23 AC068547.1 UTY ZNF644 RELT SLC35D4 DUSP4 H6PD SPTSSB FXYD5 FARP1 ARFGEF2 ZNF341 TMOD2 MAP1B RALY
PIGA SELENON RABEP1 KCNK6 DHTKD1 LRRC8B ZDHHC9 AC013489.1 TRIM71 UBE4B ZNF318 TRIM41 HMMR DUSP5 ARHGAP8 DAPK1 ITPRID2 CSNK1G1 CNOT2 MRPS25 C1orf159 ERC1 NCSTN PLEKHO1 CREB5
PHAF1 PMAIP1 SMC1A SEC14L1 C1orf21 MMACHC PFKFB4 MARCKS COG5 REV3L NLN RASSF3 SYNPO2L ZCCHC24 KHNYN MAP3K1 SOCS6 LBH GOLGA4 FANCL TMCO6 LIG1 CTSB ADCY9 SSR1
NHLRC2 ST3GAL1 TRIB2 TK2 SLC38A9 PGM2L1 TRIM33 ARK2C SLC35B4 POGZ ACP1 ERI2 OTUD3 SLC16A14 JCAD UTRN ARHGAP28 CLPX CLDN12 SIRT1 NCOR1 CHD7 PLEKHA3 PKIA AC018523.2
DIAPH2 PDPR FGF5 RAC1 PHF8 CBFA2T3 AFDN HIPK2 TAB2 SCML1 DENND11 GTF2B RAP2C DMTF1 SMCR8 PRPF8 SAE1 FADS2 ZNF614 GOLGA8A IRS2 POM121C MYCBP2 ATP6V1F RFX6
BSN SLC7A6 HOMER2 ZNF641 IFT54 DNAJA2 CUX1 CASP3 SMAP2 GATM APH1A NIBAN2 MTDH CHM LSM6 EPN2 MPPED1 OMG E2F7 ARPC2 XPO6 CTNND2 TNRC6B FUT9 DAAM1
NCOA4 SLC7A11 TST VPS13B EDN1 CDCA7L C3orf52 TET2 CAMKV WASHC4 NEK9 CLP1 PDP2 STEAP2 ZCCHC9 CARNMT1 EZH2 CALM1 DIP2B HOMEZ SCAMP5 SLX1B KGD4 SETD7 GGA2
ADAMTS9 SULF2 YOD1 PNP MEX3A FNIP2 ARID1B ARHGAP19 ZNF91 CDC42SE1 NR1D2 ZNF512B PLEKHH1 IQANK1 COL4A2 STRBP UGCG SPCS3 SMIM3 ZNF710 TRUB1 SACK1G VAV2 NXPH1 TWSG1
LRRC59 SLC25A4 HCFC2 SPRED2 ZSCAN25 KDM5B SDHC COX10 NUP98 RPS6KA2 DARS2 AL031708.1 ZNF823 GRK3 TIMP1 LARP1 GPX8 TSPAN18 RTKN MIDN DUSP3 CDC6 HIP1 TRRAP MATCAP1
CDC34 AAK1 CISH MBOAT2 RUFY2 CD164 NIPA1 SLC25A40 PRMT2IP TMEM143 SOCS1 TK1 AC106886.5 SEMA4C RNF20 DDX19A ACTB PLAGL2 SREBF2 MIDEAS DOCK10 LCA5L DTX2 LASP1 ARHGAP20
GIPC1 RUFY3 ADRB3 STIMATE ZNF862 ERO1A YLPM1 POU2AF1 HAS2 GALNT1 EGLN2 PDE12 LTBP2 TMT1A SYNJ1 INTS6L SIRAL2 OTUD4 TULP4 CREB3L2 APBB3 DUSP6 TLNRD1 FHIP2A SLF2
MGAT4C CHURC1 MIER1 ENSA COL4A5 JOSD1 MSANTD4 ZNF343 SOBP ZMYM2 ELK4 SEC11A ZNF155 BRD3 SLC6A15 MEGF8 NAP1L1 RPRD1A IGF2BP3 PRKD3 MAP4K3 TBC1D9B XK RNF144B STK40
KDM3A UHRF1 OSBP2 FNDC3A MYOF SRL VCF1 AFF4 ZBTB26 PPP2R5C DOCK5 ELOVL4 BRD4 DLST MTHFD2 ISL1 TBKBP1 MTX3 UBTD2 PURG ATP13A3 HOXC11 TGFBR1 CHD3 VAPA
SNX5 KCTD10 COIL ACER3 PAG1 AHCTF1 RGS3 AXIN2 TBC1D13 GDA FGR RFC1 PLA2G15 STARD13 SRXN1 MMP1 SRD5A3 CDC50A NAA30 SNX11 RPUSD3 IPO4 LHFPL2 SCML2 OTULIN
